Transcription factor: ZFP28 (ZFP28 zinc finger protein)
Species: Homo sapiens
Database: ChEA3 tissue library, brain
Content: genes co-expressed with the factor in samples of this tissue

Co-expressed genes (299):
PAICSP6, RPS3AP42, CLASP2, PJA2, METTL15P3, ANK2, PPIL4, UBR3, TRIM2, RELCH, LRRC3B, EPS15, NCKAP1, CACNA2D1, KIF5C, RPS20P5, TTC3, DCLK1, GNAQ, RTN4, ATXN1, ARHGEF12, RUFY3, ARAP2, CADPS,
MAP2, PDE4DIP, ZDHHC17, FUT9, GRIA2, CPEB4, SERINC1, AC005105.2, MYO5A, ADGRB3, SMG1, LSAMP, FRY, HERC1, TMOD2, KRTAP4-5, NRXN1, ERBB4, CASD1, MYCBP2, TANC2, ABI1, SGIP1, RALGAPA1, ARHGAP21,
AKAP6, SCN3A, FAM169A, BMPR2, WDFY3, APC, ATP9A, STXBP5, RGPD6, LRRTM2, CHL1, NBEA, SNX14, USP32P2, AJAP1, GRIA3, SNRK, CNTN4, LNPEP, CADM2, AFF4, VPS13C, NTRK3, PTPN4, ZYG11B,
SCN1A, NF1, SPTAN1, SPTBN1, LONRF2, DDX6, CNTN1, ANO5, KIF1B, BLTP1, JMY, RP11-136C24.1, SUB1, RAB3C, GRIA4, KIF21A, AKT3, AKAP11, TAOK1, RAPGEF2, ARHGEF9, GABRB3, ROBO2, KIFAP3, PSD3,
UBE3A, SLC1A3, SLC25A46, ATP6V1A, RAB6A, DLG2, SEPTIN7, WDR47, VPS13D, BTBD1, LYST, PAK3, ADAM22, TMX4, SCN8A, TMEM170B, PRKAR1A, RB1CC1, RORB, CSRNP3, SCRN1, CEP170, AAK1, RP11-20I20.1, KPNA5,
PTPRT, DZIP3, ATP8A2, CEP350, SEZ6L, SLC4A10, SCN2A, MAPK1, NFAT5, SYT4, ZNF638, UHMK1, PRUNE2, SECISBP2L, C11orf87, ATF2, UNC80, CDK14, PEG3, DST, RP3-403A15.5, CLVS2, ATP2B1, FAM120C, SMLR1,
SORBS1, KIDINS220, TNIK, GUCY1A2, DOK6, ZNF25, GSK3B, LANCL1, CYLD, SYT11, ARFGEF3, TBC1D15, DOCK4, REPS2, MYORG, FRRS1L, LRP1B, DYNC1H1, BTBD8, NUP155, NAV3, CAMSAP2, ACTN2, KIF3A, INPP4A,
PREPL, ABCA5, HECTD4, DNM3, RIMS1, PRKAR2B, HCFC2, LRRC7, SPAG9, MYO9A, ZNF271P, CLCN3, NEGR1, RNF180, SLC7A14, BRWD1, LMBRD2, RABGAP1L, NALCN, CHIC1, SHC3, EFR3A, KALRN, NRCAM, MACF1,
PRKACB, DMXL2, OXR1, CHD9, NEK4, GRIN2B, RGL1, YWHAG, CPEB3, ST8SIA3, RAP2A, PPFIA2, ARHGAP20, SGTB, NDUFS1, EIF4A2, ATP8A1, PCDH9, SMARCA2, DNAJC6, STXBP5L, HSPA12A, GPM6A, RGS7BP, KCNH5,
CDKL5, FBXW7, ANK3, ARHGAP5, FRMPD4, LINGO2, UNC13A, HIVEP2, PTPN20, GABRA2, OPA1, PCDH10, KCNB1, PNMA2, GRIA1, ACSL3, KCNV1, WI2-1896O14.1, PEX5L, SORL1, SHISA9, OGA, ZDBF2, TTLL7, ANKRD36BP2,
PLPPR4, CALM1, HECW2, SYNE1, CREBRF, OPHN1, PPP1R12B, PPP1R12A, SLC2A13, KCTD16, CSMD1, CPEB2, PTPDC1, GLS, SMIM14, USP34, PDE4D, REV3L, MAP2K4, CACNB4, SV2B, PLCB1, ZSCAN30, INPP5F, NEK11,
NDFIP2, FAM13B, CDK17, MEF2C, BIRC6, RUNDC3B, DMXL1, ODF2L, PIK3R1, LDLRAD4, LIFR, PIK3CB, NSF, FMN1, SYT16, GRM5, ZNF606, MTSS1, FSD1L, LPGAT1, MATR3, PPM1L, DENND5B, LRRTM3
